# brain-derived neurotrophic factor binding (GO:0048403)

Organism: Mus musculus
Source: miEAA, GO Annotations indirect mature

microRNAs (11):
mmu-miR-204-5p, mmu-miR-149-5p, mmu-miR-223-3p, mmu-miR-181a-5p, mmu-miR-3473c, mmu-miR-340-5p, mmu-miR-324-3p, mmu-miR-343, mmu-miR-15a-5p, mmu-miR-124-5p, mmu-miR-7b-5p
